MSRA (Homo sapiens): relations recorded in MSigDB transcription factor motif sets

MSRA has its expression controlled by BPTF; RUNX1; RUNX2.